Organism: Homo sapiens
Source: miEAA, miRWalk GO mature

microRNAs (33):
hsa-miR-93-5p hsa-miR-1-3p hsa-miR-378a-3p hsa-miR-26b-5p hsa-miR-33a-5p hsa-miR-193b-3p hsa-miR-373-3p hsa-miR-92a-3p hsa-let-7b-5p hsa-miR-124-3p hsa-miR-148b-3p hsa-miR-17-3p hsa-miR-106b-3p hsa-miR-130b-3p hsa-miR-320a-3p hsa-miR-30a-5p hsa-miR-342-3p hsa-miR-484 hsa-miR-331-3p hsa-miR-24-3p hsa-miR-377-3p hsa-miR-15b-5p hsa-miR-197-3p hsa-miR-335-5p hsa-miR-26a-5p
hsa-miR-324-5p hsa-miR-769-3p hsa-miR-192-5p hsa-miR-222-3p hsa-miR-215-5p hsa-miR-615-3p hsa-miR-652-3p hsa-miR-149-5p

microRNA set: GO0006801 superoxide metabolic process
